Gene list: 20035825-TableS4b
Species: Homo sapiens
Database: Harmonizome dataset GeneSigDB Published Gene Signatures
Study: PMID:20035825
Link: http://genesigdb.org/genesigdb/signaturedetail.jsp?signatureId=20035825-TableS4b
Set type: PubMedID
Association: gene-PubMedID associations by PubMedID of publication reporting gene signature
Measurement: association by data aggregation

Genes (86):
ABHD5, ANGPT1, AP1AR, ARIH1, ASPN, ATP6V1E1, BMP5, BPGM, C1QA, CA8, CALHM5, CCT3, CD3D, CENPB, CENPC, CHID1, CMA1, CYP1A1, DCK, DHH, DKC1, EIF2S3, EIF5A, ELOVL6, FAM111A,
FAM220A, FAM76B, FAM81B, GHITM, GRPEL1, GUCY1A1, GZMA, HNRNPK, HSD17B12, HSPA8, IREB2, KCNJ8, KDM6A, LEPR, LRAT, MAK16, MANEA, MEOX2, MFAP4, MITD1, NEU3, NPR3, NREP, NT5C3A, NT5C3B,
PCDHB11, PITPNB, PLAT, PRG4, PTGER3, RCBTB2, REC114, RGS18, RSAD2, RSPH1, SAA3P, SAE1, SEC13, SH3BGRL, SHISA2, SLC38A4, SPCS3, SPON2, ST13, THAP2, THRSP, TMSB10, TMX1, TRIM59, TUBB2A,
TXK, UBE2V2, VAMP4, VGLL4, XIST, ZNF14, ZNF518A, ZNF519, ZNF616, ZNF707, ZNF878
